# PAX8 (paired box 8)

Organism: Homo sapiens
Source: ChEA3 tissue library, colon
Content: genes co-expressed with the factor in samples of this tissue

Co-expressed genes (300):
RIMS1, PRR4, PA2G4P4, AC092573.2, BMS1P1, SLC25A51, ACYP2, RBBP4P2, HNRNPA1P14, MRPS31P5, PRIM2, RAB40A, RP11-83J16.3, CH17-13I23.3, SMIM2, SCN8A, PARGP1, RP1-37E16.12, RPL23AP64, HNRNPA1P68, ULK4P1, HNRNPA1P9, FAM86EP, AAMDC, GALNT13,
SLC16A6P1, TAS2R12P, TAC4, SPDYE5, RPL23AP11, ANKRD18CP, UBE2Q2P2, LRRC74BNL, NUDT7, CDH6, PARG, RP11-643G16.4, RPL7P60, OR4F15, TIMM23B, GNRHR, SLC12A5, RP11-74C1.2, RP11-458D21.5, UPK1A, BMS1P2, RP11-260N14.1, UHRF2P1, EMG1, RP11-504P24.3,
TUNAR, CSNK1A1P1, ZNF969P, AC140725.8, ADRB3, ADAM20, RP11-848G14.2, NPM1P43, GPR158, ZNF518A, FRG1HP, SUGT1P3, GLUD1P2, MISFA, TRIM17, FAM187B2P, RP11-756A22.7, HMGN2P27, LDHAL6FP, BMS1P4, DLGAP2, BBOF1, PDZK1, GTF2IP12, FAM86FP,
RP11-6B6.3, PDE4DIPP4, ZC3H10, OR7E126P, TIRAP, RNF2P1, NBPF1, CCDC175, RP11-23J9.7, CASP8AP2, RP11-1277A3.2, DNAAF4, RP11-111F5.5, RP11-252A24.2, SNUPN, PFN1P8, BRD3OS, KRT18P60, SLC71A3P, RP11-141C7.2, RPS21P4, RP11-343C2.7, PTPRQ, MIPEPP3, CD99P1,
SMIM10L2B, RP11-1223D19.1, FAM86HP, KLRA1P, ST7, CSPG4P5, SNX18P3, PSPC1P1, RP11-330M2.4, CTD-2026D20.3, NDUFV2P1, SCN9A, LBX2, KRT89P, BPHL, RP11-572F4.1, RP11-55J15.2, RPL23AP32, PPIEL, ERVK3-1, CA3, ARMH4, ANKRD18A, RP11-403F21.4, ZNF550,
ULK4P2, KCNC2, RPS4XP16, RP11-113C12.4, FAM238B, TMED11P, GCSHP3, CDR1, RP11-69H7.2, RPL23AP34, NDUFB10P2, PRSS51, AC244489.1, SLC37A4, GTF2H2C, CSPG4P11, FAM91A3P, RP11-464D20.2, CR848007.2, SLC25A24P1, FSIP1, UBE2L2, CEP164P1, UOX, SMURF2P1,
RP11-146B14.1, LRRC37A11P, ZNF512, HMGN2P35, LDC1P, RP11-822E23.6, PTP4A1P6, RP11-74M13.5, GLUD1P3, MT1CP, CCDC196, RP11-64D22.5, SUZ12P1, RP11-726G1.1, NOL12, C3orf85, RP5-937E21.8, CSNK2A3, VPS11, RP11-574E24.3, RP11-763B22.3, ADAM20P1, TPTE2P1, GLUD2, SPDYE1,
H1-12P, AC130709.1, RP11-453E17.3, MGAM2, FBP2, OR2A1, RP3-511B24.5, PDXDC2P, ALG1L2, CALR4P, PFN1P10, TTC36, AC010642.2, PFN1P4, ZP3RP, RP11-23J9.6, RP11-119D9.4, TMEM178B, RP11-141C7.5, RAB28P5, LILRP2, AC009120.3, BPIFB9P, CEACAM20, CTC-459F4.6,
MRPS6P2, TMEM191C, HNRNPA1P7, SPDYE15, PFN1P3, CTXN2, DEFB109B, ENPP7P4, RP11-204M4.2, RP11-403I13.9, RP11-98L12.2, NBPF5P, CTD-2313N18.7, PDZK1P1, OR52H2P, AC025263.3, RP11-266K4.1, NKX6-2, PABPC1L2A, CATSPERZ, ENPP7P7, ATE1OSP, RP11-84A14.6, RP13-210D15.4, XX-FW81066F1.2,
VMA12, HSD3BP5, PFN1P6, RP11-50E11.2, RPL23AP1, HMGN2P38, ZBTB45P1, AC090958.5, AC016582.2, CDH9, HMGN2P47, RP13-210D15.9, HMGB1P35, THTPA, RP11-369J21.13, FAM25A, RP3-370M22.8, SULT1A3, GIMD1, CTC-250P20.2, RP1-172N19.1, OR5BK1P, RP11-15B24.3, CCDC179, RPL23AP53,
ST3GAL1P1, GLUD1P6, MOXD2P, RP11-885B4.2, NUS1P2, SPINK7, AC144568.4, ENPP7P3, RP11-262H14.11, DASS-23B5.1, RP11-157L3.6, RP11-250H24.2, RP11-12A20.4, LINC00674, RP11-382B18.5, DEFB131A, ANKRD6, RBMY2EP, RP11-690I21.3, FAM25BP, HNRNPA1P62, PARP4P3, ZNF883, ABCB1, RP11-481L19.3,
CTC-295J13.3, RP11-303G3.6, CTD-2207L17.1, TRGV1, NKAPP1, RP11-697N18.3, RP11-433C9.3, RP5-875O13.6, RP11-274B21.13, DEFB109D, POLR1HASP, RP11-392E22.5, GJA9, GPR79P, TRIM26BP, AP005242.1, AC073464.7, NIPA2P1, AC007228.8, RP4-614O4.11, RP11-1396O13.1, MRPL35P3, RP11-481L19.2, RP11-403I13.4, AC092835.2
